ANGPTL6 (Homo sapiens): relations recorded in MSigDB transcription factor motif sets

ANGPTL6 has its expression controlled by GATA1; HAND1.